fatty acid biosynthetic process
Arabidopsis thaliana, Gene Ontology annotations

The chemical reactions and pathways resulting in the formation of a fatty acid, any of the aliphatic monocarboxylic acids that can be liberated by hydrolysis from naturally occurring fats and oils. Fatty acids are predominantly straight-chain acids of 4 to 24 carbon atoms, which may be saturated or unsaturated; branched fatty acids and hydroxy fatty acids also occur, and very long chain acids of over 30 carbons are found in waxes.

Identifier: GO:0006633
Synonyms: fatty acid anabolism; fatty acid biosynthesis; fatty acid formation; fatty acid synthesis
Parent terms: is a fatty acid metabolic process; is a lipid biosynthetic process; is a monocarboxylic acid biosynthetic process
Child terms with annotated genes: unsaturated fatty acid biosynthetic process (26); lipoate biosynthetic process (2); fatty acid elongation (19); long-chain fatty acid biosynthetic process (34); very long-chain fatty acid biosynthetic process (28); medium-chain fatty acid biosynthetic process (1)
Aspect: biological process
Evidence codes: IBA biological aspect of ancestor; IDA direct assay; IEA electronic annotation; IGI genetic interaction; IMP mutant phenotype; TAS traceable author statement

Genes annotated directly (40):
- AT1G66430 (pfkB-like carbohydrate kinase family protein): acts upstream of or within, IGI with AT5G51830 PMID:28119723
- AAE15 (acyl-activating enzyme 15): acts upstream of or within, IMP PMID:23454211
- AT1G24360 (NAD(P)-binding Rossmann-fold superfamily protein): involved in, IGI with SGD:S000001538 PMID:32245791; IEA
- LACS3 (AMP-dependent synthetase and ligase family protein): acts upstream of or within, TAS PMID:9106514
- AT1G52670 (Single hybrid motif superfamily protein): acts upstream of or within, IMP PMID:27559025
- ACLB-1 (ATP-citrate lyase B-1): involved in, IBA
- FAD7 (fatty acid desaturase 7): acts upstream of or within, IMP PMID:8226956
- AT4G13050 (Acyl-ACP thioesterase): involved in, IGI PMID:22002626; IEA
- ACP4 (acyl carrier protein 4): acts upstream of or within, IMP PMID:12805604 | involved in, IMP PMID:19218086; IEA; IBA
- FAB1 (fatty acid biosynthesis 1): acts upstream of or within, IDA PMID:12148534 | involved in, IEA; IBA
- AT3G45770 (Polyketide synthase, enoylreductase family protein): involved in, IGI with SGD:S000000230 PMID:32245791
- AT5G38020 (S-adenosyl-L-methionine-dependent methyltransferases superfamily protein): acts upstream of or within, TAS PMID:10375393
- CAC2 (acetyl Co-enzyme a carboxylase biotin carboxylase subunit): acts upstream of or within, IDA PMID:9414551 | involved in, IBA
- ACP1 (acyl carrier protein 1): acts upstream of or within, TAS PMID:12011361 | involved in, IEA; IBA
- FAD8 (fatty acid desaturase 8): acts upstream of or within, IMP PMID:7846164
- FaTA (fatA acyl-ACP thioesterase): involved in, IGI PMID:22002626; IEA
- SSE1 (shrunken seed protein (SSE1)): acts upstream of or within, IMP PMID:15173561
- AT5G51830 (pfkB-like carbohydrate kinase family protein): acts upstream of or within, IGI with AT1G66430 PMID:28119723
- ACLB-2 (ATP citrate lyase subunit B 2): involved in, IBA
- MTACP-1 (mitochondrial acyl carrier protein 1): acts upstream of or within, IDA PMID:8016262 | involved in, IEA
- AT2G14060 (S-adenosyl-L-methionine-dependent methyltransferases superfamily protein): acts upstream of or within, TAS PMID:10375393
- AAE13 (AMP-dependent synthetase and ligase family protein): acts upstream of or within, IMP PMID:26836315 | involved in, IEA
- AT3G15690 (Single hybrid motif superfamily protein): acts upstream of or within, IMP PMID:27559025
- AT5G60335 (hydroxyacyl-thioester dehydratase type-like protein): acts upstream of or within, IDA PMID:28202596 | involved in, IBA; IEA
- ACLA-1 (ATP-citrate lyase A-1): acts upstream of or within, IMP PMID:15608338
- CYP77B1 (cytochrome P450, family 77, subfamily B, polypeptide 1): involved in, IDA PMID:33902861
- LACS4 (AMP-dependent synthetase and ligase family protein): acts upstream of or within, TAS PMID:9106514
- NADP-ME4 (NADP-malic enzyme 4): acts upstream of or within, TAS PMID:16113210
- PKP-BETA1 (plastidic pyruvate kinase beta subunit 1): acts upstream of or within, IMP PMID:17892448
- PDH-E1 BETA (pyruvate dehydrogenase E1 beta): acts upstream of or within, TAS PMID:9393637
- LACS2 (long-chain acyl-CoA synthetase 2): acts upstream of or within, TAS PMID:9106514
- MOD1 (NAD(P)-binding Rossmann-fold superfamily protein): acts upstream of or within, IMP PMID:10715326 | involved in, IGI with SGD:S000000230 PMID:32245791; IEA
- FATB (fatty acyl-ACP thioesterases B): acts upstream of or within, IMP PMID:12671095 | involved in, IEA
- AT4G11030 (AMP-dependent synthetase and ligase family protein): acts upstream of or within, TAS PMID:9106514
- AAE16 (AMP-dependent synthetase and ligase family protein): acts upstream of or within, IGI with AAE15 PMID:23454211
- GPAT9 (glycerol-3-phosphate acyltransferase 9): involved in, IMP PMID:26586834
- TT2 (Duplicated homeodomain-like superfamily protein): acts upstream of or within, IMP PMID:22879396
- EMB3147 (EMBRYO DEFECTIVE 3147): involved in, IGI with SGD:S000005747 PMID:32245791
- CAC1 (chloroplastic acetylcoenzyme A carboxylase 1): acts upstream of or within, TAS PMID:7480350 | involved in, IEA; IBA
- FAD6 (fatty acid desaturase 6): acts upstream of or within, TAS PMID:14507997

Genes annotated directly: involved in, IEA (30):
- AT4G04320 (malonyl-CoA decarboxylase family protein)
- CER10 (3-oxo-5-alpha-steroid 4-dehydrogenase family protein)
- FTM1 (Plant stearoyl-acyl-carrier-protein desaturase family protein)
- KAS III (3-ketoacyl-acyl carrier protein synthase III)
- KCR1 (beta-ketoacyl reductase 1)
- KCS1 (3-ketoacyl-CoA synthase 1)
- KCS10 (3-ketoacyl-CoA synthase 10)
- KCS11 (3-ketoacyl-CoA synthase 11)
- KCS12 (3-ketoacyl-CoA synthase 12)
- KCS13 (3-ketoacyl-CoA synthase 13)
- KCS14 (3-ketoacyl-CoA synthase 14)
- KCS15 (3-ketoacyl-CoA synthase 15)
- KCS16 (3-ketoacyl-CoA synthase 16)
- KCS17 (3-ketoacyl-CoA synthase 17)
- KCS18 (3-ketoacyl-CoA synthase 18)
- KCS19 (3-ketoacyl-CoA synthase 19)
- KCS2 (3-ketoacyl-CoA synthase 2)
- KCS20 (3-ketoacyl-CoA synthase 20)
- KCS21 (3-ketoacyl-CoA synthase 21)
- KCS3 (3-ketoacyl-CoA synthase 3)
- KCS4 (3-ketoacyl-CoA synthase 4)
- KCS5 (3-ketoacyl-CoA synthase 5)
- KCS6 (3-ketoacyl-CoA synthase 6)
- KCS7 (3-ketoacyl-CoA synthase 7)
- KCS8 (3-ketoacyl-CoA synthase 8)
- KCS9 (3-ketoacyl-CoA synthase 9)
- mtACP2 (mitochondrial acyl carrier protein 2)
- mtACP3 (mitochondrial acyl carrier protein 3)
- PAS2 (Protein-tyrosine phosphatase-like, PTPLA)
- SSI2 (Plant stearoyl-acyl-carrier-protein desaturase family protein)

Genes annotated directly: involved in, IEA; IBA (12):
accD ACP5 AT2G04540 ACC1 ACP3 AT2G22230 ACC2 CAC3 AT5G10160 ACP2 KASI BCCP2

Further genes annotated to more specific terms (70):
ACX1, ADS1, ADS2, ADS4, AIM1, AOC1, AOC2, AOC3, AOC4, AOS, AT1G06090, AT1G06100, AT1G06120, AT1G06360, AT1G07380, AT1G43580, AT1G61850, AT1G62190, AT1G70480, AT1G75000, AT2G22890, AT2G31690, AT2G38010, AT3G02610, AT3G06460,
AT3G06470, AT3G15870, AT3G23840, AT4G05160, AT4G08850, AT4G13840, AT5G02890, AT5G08415, AT5G16230, AT5G42150, AT5G44585, AT5G58980, AT5G63380, BI1, CB5-B, CER2, CYP703A2, CYP86B1, DAD1, DGL, DOX1, FAD2, FAD3, FAD5, FADA,
HOS3-1, HPT1, JMT, LAG1, LAG13, LIP1, LOH2, LOX1, LOX2, LOX3, LOX4, LOX6, MYB30, OPCL1, OPR2, OPR3, OST1, PAS1, PKT3, RD20
